GO term: Myb complex
Species: Gallus gallus
Database: Gene Ontology annotations
Description: A multisubunit complex consisting of Myb and other proteins that regulates site specific DNA replication, gene amplification and transcriptional repression.
Identifier: GO:0031523
Synonyms: Myeloblastosis proto-oncogene protein complex
Parent terms: is a nuclear protein-containing complex
Aspect: cellular component
Evidence codes: IBA biological aspect of ancestor; IEA electronic annotation

Genes annotated directly (2):
- LIN37 (lin-37 DREAM MuvB core complex component): part of, IBA
- MYBL2 (MYB proto-oncogene like 2): part of, IEA
